# ELOA-AS1

Organism: Homo sapiens
Source: Enrichr library lncHUB lncRNA Co-Expression
Set type: genes whose expression correlates most with the named gene across public RNA-seq samples
Resource: https://amp.pharm.mssm.edu/lnchub/

Genes (99):
- AADAT (aminoadipate aminotransferase)
- ADPRM (ADP-ribose/CDP-alcohol diphosphatase, manganese dependent)
- ASAP3 (ArfGAP with SH3 domain, ankyrin repeat and PH domain 3)
- AUNIP (aurora kinase A and ninein interacting protein)
- BBS4 (Bardet-Biedl syndrome 4)
- BCDIN3D (BCDIN3 domain containing RNA methyltransferase)
- BSDC1 (BSD domain containing 1)
- CDNF (cerebral dopamine neurotrophic factor)
- CEP104 (centrosomal protein 104)
- CTNNBIP1 (catenin beta interacting protein 1)
- CUX2 (cut like homeobox 2)
- CYP39A1 (cytochrome P450 family 39 subfamily A member 1)
- DBT (dihydrolipoamide branched chain transacylase E2)
- DCXR (dicarbonyl and L-xylulose reductase)
- DDI2 (DDI proteasomal shuttling factor 2)
- DHDDS (dehydrodolichyl diphosphate synthase subunit)
- DNAJC8 (DnaJ heat shock protein family (Hsp40) member C8)
- EIF2AK4 (eukaryotic translation initiation factor 2 alpha kinase 4)
- EIF3I (eukaryotic translation initiation factor 3 subunit I)
- ELOA (elongin A)
- EMC1 (ER membrane protein complex subunit 1)
- EXOSC10 (exosome component 10)
- EXTL2 (exostosin like glycosyltransferase 2)
- EYA3 (EYA transcriptional coactivator and phosphatase 3)
- FAM174B (family with sequence similarity 174 member B)
- FAM76A (family with sequence similarity 76 member A)
- FBXO42 (F-box protein 42)
- FMC1-LUC7L2 (FMC1-LUC7L2 readthrough)
- GCAT (glycine C-acetyltransferase)
- GPATCH3 (G-patch domain containing 3)
- GPN2 (GPN-loop GTPase 2)
- HMGCL (3-hydroxy-3-methylglutaryl-CoA lyase)
- HOMER2 (homer scaffold protein 2)
- KDM1A (lysine demethylase 1A)
- KIAA0319L (KIAA0319 like)
- LDLRAP1 (low density lipoprotein receptor adaptor protein 1)
- LRRC47 (leucine rich repeat containing 47)
- LZIC (leucine zipper and CTNNBIP1 domain containing)
- MACO1 (macoilin 1)
- MAPDA (N6-Methyl-AMP deaminase)
- MCEE (methylmalonyl-CoA epimerase)
- MEAF6 (MYST/Esa1 associated factor 6)
- MFN2 (mitofusin 2)
- MTARC1 (mitochondrial amidoxime reducing component 1)
- MTFR1L (mitochondrial fission regulator 1 like)
- MTOR (mechanistic target of rapamycin kinase)
- NIPAL3 (NIPA like domain containing 3)
- NMNAT1 (nicotinamide nucleotide adenylyltransferase 1)
- OMA1 (OMA1 zinc metallopeptidase)
- OSBPL9 (oxysterol binding protein like 9)
- PANK4 (pantothenate kinase 4 (inactive))
- PARK7 (Parkinsonism associated deglycase)
- PDIK1L (PDLIM1 interacting kinase 1 like)
- PEX10 (peroxisomal biogenesis factor 10)
- PEX14 (peroxisomal biogenesis factor 14)
- PHF13 (PHD finger protein 13)
- PIGH (phosphatidylinositol glycan anchor biosynthesis class H)
- PIGV (phosphatidylinositol glycan anchor biosynthesis class V)
- PIGY (phosphatidylinositol glycan anchor biosynthesis class Y)
- PITHD1 (PITH domain containing 1)
- PNRC2 (proline rich nuclear receptor coactivator 2)
- POMGNT1 (protein O-linked mannose N-acetylglucosaminyltransferase 1 (beta 1,2-))
- PPP1R8 (protein phosphatase 1 regulatory subunit 8)
- RCAN3 (regulator of calcineurin 3)
- RER1 (retention in endoplasmic reticulum sorting receptor 1)
- RHCE (Rh blood group CcEe antigens)
- RPL11 (ribosomal protein L11)
- RWDD3 (RWD domain containing 3)
- SATL1 (spermidine/spermine N1-acetyl transferase like 1)
- SEC22C (SEC22 homolog C, vesicle trafficking protein)
- SERINC4 (serine incorporator 4)
- SLC25A17 (solute carrier family 25 member 17)
- SLC25A33 (solute carrier family 25 member 33)
- SORD (sorbitol dehydrogenase)
- SPATA21 (spermatogenesis associated 21)
- SSU72 (SSU72 homolog, RNA polymerase II CTD phosphatase)
- SZRD1 (SUZ RNA binding domain containing 1)
- TAF12 (TATA-box binding protein associated factor 12)
- TESK2 (testis associated actin remodelling kinase 2)
- THRAP3 (thyroid hormone receptor associated protein 3)
- TLCD4-RWDD3 (TLCD4-RWDD3 readthrough)
- TMEM167B (transmembrane protein 167B)
- TMEM192 (transmembrane protein 192)
- TMEM222 (transmembrane protein 222)
- TMEM50A (transmembrane protein 50A)
- TRMT10A (tRNA methyltransferase 10A)
- TXLNA (taxilin alpha)
- TYW3 (tRNA-yW synthesizing protein 3 homolog)
- UBE4B (ubiquitination factor E4B)
- UBIAD1 (UbiA prenyltransferase domain containing 1)
- USP48 (ubiquitin specific peptidase 48)
- YIPF1 (Yip1 domain family member 1)
- YTHDF2 (YTH N6-methyladenosine RNA binding protein F2)
- ZBTB49 (zinc finger and BTB domain containing 49)
- ZCCHC17 (zinc finger CCHC-type containing 17)
- ZFYVE9 (zinc finger FYVE-type containing 9)
- ZNF350 (zinc finger protein 350)
- ZNF354C (zinc finger protein 354C)
- ZNF613 (zinc finger protein 613)
